Organism: Drosophila melanogaster
Source: Gene Ontology annotations
Aspect: biological process
Evidence codes: IBA biological aspect of ancestor; IDA direct assay; IGI genetic interaction; IMP mutant phenotype

Genes annotated directly (5):
- CG10505 (uncharacterized protein): involved in, IGI with MTF-1 PMID:16973896
- MtnE (Metallothionein E): involved in, IDA PMID:21870250
- ZnT33D: involved in, IBA
- ZnT35C: involved in, IMP PMID:16973896; IBA
- ZnT41F: involved in, IBA

Further genes annotated to more specific terms (10):
ZnT63C, Zip99C, Zip42C.1, ZnT77C, Zip71B, Zip89B, pHCl-2, Catsup, ZnT86D, Zip42C.2

GO term: response to zinc ion
Any process that results in a change in state or activity of a cell or an organism (in terms of movement, secretion, enzyme production, gene expression, etc.) as a result of a zinc ion stimulus.
Identifier: GO:0010043
Synonyms: response to zinc
Parent terms: is a response to metal ion
Child terms with annotated genes: cellular response to zinc ion (1); stress response to zinc ion (12)
